Organism: Xenopus laevis
Source: Gene Ontology annotations
Aspect: cellular component
Evidence codes: IEA electronic annotation; ISS sequence or structural similarity

Genes annotated directly (3):
- lamtor5.S (late endosomal/lysosomal adaptor, MAPK and MTOR activator 5 S homeolog): part of, IEA; ISS
- lamtor1.S (late endosomal/lysosomal adaptor, MAPK and MTOR activator 1 S homeolog): part of, IEA; ISS
- lamtor4.S (late endosomal/lysosomal adaptor, MAPK and MTOR activator 4 S homeolog): part of, IEA

Genes annotated directly: part of, ISS (4):
- lamtor2.L (late endosomal/lysosomal adaptor, MAPK and MTOR activator 2 L homeolog)
- lamtor2.S (late endosomal/lysosomal adaptor, MAPK and MTOR activator 2 S homeolog)
- lamtor3.L (late endosomal/lysosomal adaptor, MAPK and MTOR activator 3 L homeolog)
- lamtor3l.L (late endosomal/lysosomal adaptor, MAPK and MTOR activator 3 like L homeolog)

GO term: Ragulator complex
A vacuolar membrane-anchored guanine nucleotide exchange factor (GEF) complex for the Rag GTPases (Gtr1-Gtr2 GTPase complex GO:1990131) in TORC1 signaling pathway. In human, Ragulator is comprised of the membrane anchor subunit LAMTOR1 (Meh1p in S. cerevisiae, Lam1 in S. pombe), a GEF subunit LAMTOR2 ( Slm4 in S. cerevisiae , Lam2 in S. pombe ) , LAMTOR3 (no S. cerevisiae ortholog identified, Lam3 in S. pombe) , LAMTOR4 (no S. cerevisiae ortholog identified, Lam4 in S. pombe), and LAMTOR5 (no S. cerevisiae or S. pombe ortholog identified).
Identifier: GO:0071986
Synonyms: MAPKSP1/ROBLD3/C11orf59 complex; Rag GEF
Parent terms: is a guanyl-nucleotide exchange factor complex; is a membrane protein complex; part of vacuolar membrane
